hyperostosis
Xenopus tropicalis, Alliance of Genome Resources disease annotations

A bone remodeling disease that results in an abnormal growth of located in bone.

Identifier: DOID:205
Synonyms: Bone Hypertrophies; Bone Hypertrophy; Hyperostoses; hypertrophy of bone
Parent terms: is a bone remodeling disease
Child terms with annotated genes: sclerosteosis (1); Worth syndrome (1); exostosis (7); Caffey disease (2); Paget disease of bone (19); diffuse idiopathic skeletal hyperostosis (1)
Evidence codes: IEA electronic annotation

Associated genes (1):
- gja1 (gap junction protein alpha 1): implicated via orthology, IEA based on GJA1 (Hsa)

Further genes annotated to more specific terms (31):
anxa11 col1a1 egf ext1 ext2 extl3 gh2 hnrnpa1 hnrnpa2b1 hnrnpa3 hnrnpab hnrnpd igf1 inpp5d lrp4 lrp5 msi1 msi2 optn pfn1 psmc5 pth1r ptpn11 slc29a1 sqstm1
tbce tnf tnfrsf11a tnfrsf11b vcp znf687
